PELI3 (Homo sapiens): relations recorded in MSigDB transcription factor motif sets

PELI3 has its expression controlled by E4F1; MAZ; NKX2-1; PAX3; RFX1; SMAD3; SP1; TCF3.